Organism: Danio rerio
Source: FishEnrichr library GO Biological Process 2018
Set type: genes annotated to a Gene Ontology biological process

Genes (18):
ccl19a, ccl19b, ccl20a, ccl20b, ccl25a, ccl25b, ccl32a, ccl34b, ccl35, ccl36, ccl38, ccl38a, ccl39.6, ccl44, cxcl32b, LOC100002392, LOC101884623, xcl32a

Gene set: cellular response to interferon-gamma (GO:0071346)
